Organism: Homo sapiens
Source: Enrichr library Azimuth 2023
Set type: marker genes of a cell type
Resource: https://azimuth.hubmapconsortium.org/

Genes (9):
NPY1R NKD2 PATE1 HTRA3 DDX53 LINC00345 TEX13D NXPH3 ERC2-IT1

Gene set: Tonsil-L2-Light Zone GCBC
